Organism: Mus musculus
Source: PanglaoDB
Organ: Reproductive
Germ layer: Mesoderm

Canonical markers (43):
- Brca1 (breast cancer 1, early onset)
- Cabs1 (calcium binding protein, spermatid specific 1)
- Camk4 (calcium/calmodulin-dependent protein kinase IV)
- Chek1 (checkpoint kinase 1)
- Crem (cAMP responsive element modulator)
- Dazl (deleted in azoospermia-like)
- Ddx4 (DEAD box helicase 4)
- Dmc1 (DNA meiotic recombinase 1)
- Dnah6 (dynein, axonemal, heavy chain 6)
- DYNLT1
- Egr4 (early growth response 4)
- Fkbp6 (FK506 binding protein 6)
- Gapdhs (glyceraldehyde-3-phosphate dehydrogenase, spermatogenic)
- H1f7 (H1.7 linker histone)
- Hook1 (hook microtubule tethering protein 1)
- Mki67 (antigen identified by monoclonal antibody Ki 67)
- Mlh3 (mutL homolog 3)
- Mrpl14 (mitochondrial ribosomal protein L14)
- Myo1d (myosin ID)
- Nr6a1 (nuclear receptor subfamily 6, group A, member 1)
- Odf2 (outer dense fiber of sperm tails 2)
- Parn (poly(A)-specific ribonuclease (deadenylation nuclease))
- Pgk2 (phosphoglycerate kinase 2)
- Phf13 (PHD finger protein 13)
- Pou5f1 (POU domain, class 5, transcription factor 1)
- Prm1 (protamine 1)
- Prm2 (protamine 2)
- Prm3 (protamine 3)
- Rsbn1l (round spermatid basic protein 1-like)
- Slc25a31 (solute carrier family 25 (mitochondrial carrier; adenine nucleotide translocator), member 31)
- Smc1b (structural maintenance of chromosomes 1B)
- Smcp (sperm mitochondria-associated cysteine-rich protein)
- Sohlh1 (spermatogenesis and oogenesis specific basic helix-loop-helix 1)
- Spag6 (sperm associated antigen 6)
- Spata18 (spermatogenesis associated 18)
- Sycp1 (synaptonemal complex protein 1)
- Taf7l (TATA-box binding protein associated factor 7 like)
- Tfap2c (transcription factor AP-2, gamma)
- Tnp1 (transition protein 1)
- Tnp2 (transition protein 2)
- Tuba3a (tubulin, alpha 3A)
- Zar1 (zygote arrest 1)
- Zpbp2 (zona pellucida binding protein 2)

Other markers (123):
- Actrt2 (actin-related protein T2)
- Acyp1 (acylphosphatase 1)
- Adam3 (ADAM metallopeptidase domain 3)
- Akap4 (A kinase anchor protein 4)
- Aqp11 (aquaporin 11)
- Atl3 (atlastin GTPase 3)
- Bcl2l14 (BCL2 like 14)
- Catsperz (cation channel sperm associated auxiliary subunit zeta)
- Cby2 (chibby family member 2)
- Ccdc30 (coiled-coil domain containing 30)
- Ccdc54 (coiled-coil domain containing 54)
- Ccdc91 (coiled-coil domain containing 91)
- Cdrt4 (CMT1A duplicated region transcript 4)
- Cetn1 (centrin 1)
- Cetn4 (centrin 4)
- Cimip4 (ciliary microtubule inner protein 4)
- Cmtm2a (CKLF-like MARVEL transmembrane domain containing 2A)
- Cmtm2b (CKLF-like MARVEL transmembrane domain containing 2B)
- Cox6b2 (cytochrome c oxidase subunit 6B2)
- Cox7b2 (cytochrome c oxidase subunit 7B2)
- Cox8c (cytochrome c oxidase subunit 8C)
- Creb3l4 (cAMP responsive element binding protein 3-like 4)
- Creb5 (cAMP responsive element binding protein 5)
- Crisp2 (cysteine-rich secretory protein 2)
- Cst8 (cystatin 8 (cystatin-related epididymal spermatogenic))
- Cyct (cytochrome c, testis)
- Cypt12 (cysteine-rich perinuclear theca 12)
- Cypt4 (cysteine-rich perinuclear theca 4)
- Dbil5 (diazepam binding inhibitor-like 5)
- Dkkl1 (dickkopf-like 1)
- Dmrt1 (doublesex and mab-3 related transcription factor 1)
- Dmrtb1 (DMRT-like family B with proline-rich C-terminal, 1)
- Dnaaf1 (dynein, axonemal assembly factor 1)
- Dnajb3 (DnaJ heat shock protein family (Hsp40) member B3)
- Egfr (epidermal growth factor receptor)
- Fabp9 (fatty acid binding protein 9, testis)
- Fam209 (family with sequence similarity 209)
- Fam229a (family with sequence similarity 229, member A)
- Fhl4 (four and a half LIM domains 4)
- Fhl5 (four and a half LIM domains 5)
- Galntl5 (UDP-N-acetyl-alpha-D-galactosamine:polypeptide N-acetylgalactosaminyltransferase-like 5)
- Garin5a (golgi associated RAB2 interactor 5A)
- Ggnbp1 (gametogenetin binding protein 1)
- Gsg1 (germ cell associated 1)
- Gstt4 (glutathione S-transferase, theta 4)
- Gtsf1 (gametocyte specific factor 1)
- H1f9 (H1.9 linker histone)
- H2AFB1
- Hmgb4 (high-mobility group box 4)
- Hspb9 (heat shock protein family B (small) member 9)
- Iqcf1 (IQ motif containing F1)
- Iqcf3 (IQ motif containing F3)
- Irgc (immunity related GTPase cinema)
- Kif2b (kinesin family member 2B)
- Ldhc (lactate dehydrogenase C)
- Lelp1 (late cornified envelope-like proline-rich 1)
- Lrrc18 (leucine rich repeat containing 18)
- Lrrc46 (leucine rich repeat containing 46)
- Lrrc57 (leucine rich repeat containing 57)
- Mael (maelstrom spermatogenic transposon silencer)
- Magea4 (MAGE family member A4)
- Marchf11 (membrane associated ring-CH-type finger 11)
- Mdn1 (midasin AAA ATPase 1)
- Meig1 (meiosis expressed gene 1)
- Mlf1 (myeloid leukemia factor 1)
- Morn5 (MORN repeat containing 5)
- Mov10l1 (Mov10 like RISC complex RNA helicase 1)
- Ms4a5 (membrane-spanning 4-domains, subfamily A, member 5)
- Nupr2 (nuclear protein transcriptional regulator 2)
- Osbp2 (oxysterol binding protein 2)
- Otub2 (OTU domain, ubiquitin aldehyde binding 2)
- Pdcl2 (phosducin-like 2)
- Pgam2 (phosphoglycerate mutase 2)
- Phf7 (PHD finger protein 7)
- Piwil2 (piwi-like RNA-mediated gene silencing 2)
- Plaat5 (phospholipase A and acyltransferase 5)
- Ppp3r2 (protein phosphatase 3, regulatory subunit B, alpha isoform (calcineurin B, type II))
- Prdx6b (peroxiredoxin 6B)
- Rbakdn (RB-associated KRAB zinc finger downstream neighbor (non-protein coding))
- Rnf151 (ring finger protein 151)
- Ropn1 (ropporin, rhophilin associated protein 1)
- Ropn1l (ropporin 1-like)
- Rsph1 (radial spoke head 1 homolog (Chlamydomonas))
- Scp2d1 (SCP2 sterol-binding domain containing 1)
- Slfnl1 (schlafen like 1)
- Smim24 (small integral membrane protein 24)
- Sord (sorbitol dehydrogenase)
- Spa17 (sperm autoantigenic protein 17)
- Spata19 (spermatogenesis associated 19)
- Spata20 (spermatogenesis associated 20)
- Spata24 (spermatogenesis associated 24)
- Spata3 (spermatogenesis associated 3)
- Spata33 (spermatogenesis associated 33)
- Spata4 (spermatogenesis associated 4)
- Spata46 (spermatogenesis associated 46)
- Spink2 (serine peptidase inhibitor, Kazal type 2)
- Spz1 (spermatogenic leucine zipper 1)
- Stra8 (stimulated by retinoic acid gene 8)
- Tcp11 (t-complex protein 11)
- Tekt1 (tektin 1)
- Tex101 (testis expressed gene 101)
- Tex15 (testis expressed gene 15 meiosis and synapsis associated)
- Tex19.1 (testis expressed gene 19.1)
- Tex35 (testis expressed 35)
- Tmco2 (transmembrane and coiled-coil domains 2)
- Tmco5a (transmembrane and coiled-coil domains 5A)
- Tmem247 (transmembrane protein 247)
- Tmem53 (transmembrane protein 53)
- Tppp2 (tubulin polymerization-promoting protein family member 2)
- Trap1a (tumor rejection antigen P1A)
- Tsacc (TSSK6 activating co-chaperone)
- Tsga8 (testis specific gene A8)
- Tsks (testis-specific serine kinase substrate)
- Tssk1 (testis-specific serine kinase 1)
- Tssk2 (testis-specific serine kinase 2)
- Tssk3 (testis-specific serine kinase 3)
- Tssk6 (testis-specific serine kinase 6)
- Tuba3b (tubulin, alpha 3B)
- Tulp2 (TUB like protein 2)
- Wbscr25 (Williams Beuren syndrome chromosome region 25 (human))
- Wdr5 (WD repeat domain 5)
- Zmynd19 (zinc finger, MYND domain containing 19)
- Znrf4 (zinc and ring finger 4)

Cell type: Germ cells
